Organism: Homo sapiens
Source: ChEA3 tissue library, all tissues
Content: genes co-expressed with the factor in samples of this tissue

Co-expressed genes (300):
KLHL15, AFF4, RLIM, CHD1, SPEN, NUP153, TIPARP, OGT, TASOR2, ZBTB11, RLF, BRD2, KAT6A, NUFIP2, EGR2, PPTC7, SDE2, MED13L, PPP1R15B, HIVEP1, MED13, AP1G1, CCNT1, KLF10, ARL5B,
VN1R48P, PMAIP1, RANBP2, BCLAF1, WAPL, OTUD4, ZNF711, CSRNP1, RGPD6, SCAF8, HAPSTR1, FAM53C, JMJD1C, MAPK6, PTP4A2, VN1R51P, ELL2, CEP120, ITCH, FEM1B, ERRFI1, MIDEAS, RP5-862P8.2, NFKBIZ, EGR3,
HUWE1, AGFG1, SPTY2D1, UBR4, USP24, ZFR, IRS4, ETF1, CNOT1, PRDM2, ZBTB10, GNA13, CREB3L2, EP300, ZNF449, RBM15, ZDBF2, SP3, AHCTF1, HIVEP2, ZNF507, HEATR1, PPP4R3A, TAF4B, MPP7,
ATXN1L, VPS13C, ZNF24, SFPQ, ZNF800, NCR3LG1, PUM1, RBM12, RSRC2, DMXL1, BRAF, DNAJC25, ANKRD28, SRSF11, DDX3X, KRR1, KDM3A, PHF12, BCOR, NUP58, USP36, CHD2, KHDC4, IRF2BP2, PRKDC,
TICRR, PIKFYVE, PER1, NEMP1, LATS1, BLTP3B, CEP350, BTAF1, CCDC6, RNF169, SP1, EGR1, WDR26, SCML1, TRIB1, GTF3C4, CDK12, MYLIP, ZFP91, SMCR8, MEX3C, NIPBL, SEC24A, TMED5, JMY,
ZBTB41, RTL9, DDX21, TRAPPC10, REL, KDM5A, WAC, KRT74, RBM33, SREK1, MYSM1, UBR5, TP53BP2, MAP3K2, ZC3H11A, ATG2B, DYRK1A, TOPBP1, NFAT5, MTMR6, UBQLN1, TSPYL2, SLC25A36, ZKSCAN8, MIA3,
ATF3, HIPK1, NUP98, MCL1, UBXN7, ZNF267, MDC1, SEC24B, HELZ, FOXC1, NFIL3, BACH1, SMG1, MSL2, SCAF4, TENT4A, ELK4, ICE1, HSPA13, FNIP1, TNKS2, HNRNPU, EIF5, CDC23, SLK,
SERTAD2, ASCC3, LARP4B, RP11-437B10.1, FHIP2A, SON, KLHL11, HLTF, NCOA6, SRSF10, DUSP10, ZNF207, PRPF8, USP38, USF3, OTULIN, KMT2A, TRIP12, PTP4A1, UBA2, YPEL5, SMC4, BTG2, ANKRD17, PPP2R2A,
BAZ2A, PURB, KMT2C, OSBP, PANK3, ATR, CPE, ADNP2, TOPORS, SMC1A, DIP2B, RIF1, CEBPG, AHR, SMAD5, SGMS2, WT1, SLC36A4, TAF5L, CTDSPL2, NAA15, URB2, NR1D2, ARID5B, EIF2AK3,
USP37, TXLNG, TMX4, CEP95, YLPM1, ZNF776, NUP205, ZMYM4, CRY1, SLC38A1, UBC, TET3, TAB2, LEMD3, PDZD8, DENND6A, ZNF484, GCNA, PKN2, SF3B1, GNA14, SLC38A2, BHLHE40, ATL2, FOXJ3,
KLF11, SETD2, STIL, CHORDC1, PLAC1, ATP11B, SIN3A, CDC42BPA, FBXO28, SUSD3, YOD1, RAB33B, WASHC4, ZBTB43, HECA, SUZ12, NR2C2, NCOA7, KIF5B, SLC30A1, TLE3, TRRAP, STX16, FEM1C, LRIF1,
CPEB4, RNF103, DICER1, CPLANE1, CLOCK, JOSD1, HOOK1, RALGAPB, DDX42, TCF20, ZCCHC14, YPEL2, ATXN7, DUSP5, PHIP, EIF3A, KCTD9P4, ATP13A3, ZNF407, NSD1, GOLGB1, RBM39, TBC1D15, RP11-573M3.3, CD2AP

Transcription factor: ZBTB21 (zinc finger and BTB domain containing 21)
